Organism: Caenorhabditis elegans
Source: WormEnrichr library GO Biological Process GeneRIF
Set type: genes linked to the term through PubMed papers that mention both

Genes (25):
glr-1, nca-2, cebp-1, unc-2, slo-1, cmk-1, unc-8, arl-1, apx-1, pkc-2, grk-2, npr-2, aipr-1, slo-2, ncs-1, egl-19, calu-1, ets-4, npr-1, ric-3, sel-12, dop-3, svh-2, dop-1, ncx-9

Gene list: calcium-mediated signaling (GO:0019722)
